negative regulation of substrate adhesion-dependent cell spreading
Gallus gallus, Gene Ontology annotations

Any process that stops, prevents or reduces the frequency, rate or extent of substrate adhesion-dependent cell spreading.

Identifier: GO:1900025
Synonyms: down regulation of cell spreading during cell substrate adhesion; down regulation of substrate adhesion dependent cell spreading; negative regulation of cell spreading during cell substrate adhesion; negative regulation of substrate adhesion dependent cell spreading
Parent terms: is a negative regulation of cell-substrate adhesion; is a regulation of substrate adhesion-dependent cell spreading
Regulates: negatively regulates substrate adhesion-dependent cell spreading
Aspect: biological process
Evidence codes: IBA biological aspect of ancestor; IEA electronic annotation

Genes annotated directly (1):
- ITGB1BP1 (integrin subunit beta 1 binding protein 1): involved in, IBA; IEA

Genes annotated directly: involved in, IEA (7):
- ACTN4 (actinin, alpha 4)
- AP1AR (adaptor related protein complex 1 associated regulatory protein)
- DMTN (dematin actin binding protein)
- KANK1 (KN motif and ankyrin repeat domains 1)
- MELTF (melanotransferrin)
- RCC2 (regulator of chromosome condensation 2)
- SPRY4 (sprouty RTK signaling antagonist 4)
